Organism: Homo sapiens
Source: Enrichr library PFOCR Pathways 2023
Set type: genes read from a pathway figure of a published paper
Resource: https://pfocr.wikipathways.org/

Genes (15):
SMPD2, SMPD1, CERS2, CERK, CERS1, KDSR, ASAH1, SGMS1, DEGS1, ASAH2, SGPP1, ACER3, CERS6, ACER2, CERS5

Set: PMC7084529 F11
Study: PMC7084529
